Organism: Drosophila melanogaster
Source: Gene Ontology annotations
Aspect: biological process
Evidence codes: IBA biological aspect of ancestor; IMP mutant phenotype

Genes annotated directly (1):
- unc-104 (uncoordinated-104): involved in, IMP PMID:17643120

Genes annotated directly: involved in, IBA (7):
Cln3, htt, Khc, Klp98A, milt, nudE, Vamp7

Further genes annotated to more specific terms (5):
DCTN1-p150, Aplip1, Liprin-alpha, Blos3, g

GO term: vesicle transport along microtubule
The directed movement of a vesicle along a microtubule, mediated by motor proteins. This process begins with the attachment of a vesicle to a microtubule, and ends when the vesicle reaches its final destination.
Identifier: GO:0047496
Synonyms: microtubule-based vesicle localization
Parent terms: is a organelle transport along microtubule; is a vesicle cytoskeletal trafficking
Child terms with annotated genes: plus-end-directed vesicle transport along microtubule (1); synaptic vesicle transport along microtubule (6); retrograde neuronal dense core vesicle transport (2)
